# hyperventilation

Organism: Homo sapiens
Source: Harmonizome dataset HPO Gene-Disease Associations
Set type: phenotype
Association: gene-phenotype associations by mapping disease genes to disease phenotypes
Measurement: association by data aggregation

Hyperventilation refers to an increased pulmonary ventilation rate that is faster than necessary for the exchange of gases. Hyperventilation can result from increased frequency of breathing, an increased tidal volume, or both, and leads to an excess intake of oxygen and the blowing off of carbon dioxide. (Human Phenotype Ontology, HP_0002883)

Genes (8):
- TCF4 (transcription factor 4)
- SUCLG1 (succinate-CoA ligase GDP/ADP-forming subunit alpha)
- MECP2 (methyl-CpG binding protein 2)
- CPLANE1 (ciliogenesis and planar polarity effector complex subunit 1)
- CDKL5 (cyclin dependent kinase like 5)
- NRXN1 (neurexin 1)
- FBP1 (fructose-bisphosphatase 1)
- HLCS (holocarboxylase synthetase)

Link: http://compbio.charite.de/hpoweb/showterm?id=HP:0002883
